Set: TG(18:3(6Z,9Z,12Z)/20:4(8Z,11Z,14Z,17Z)/22:6(4Z,7Z,10Z,13Z,16Z,19Z))
Species: Homo sapiens
Database: Harmonizome dataset HMDB Metabolites of Enzymes
Link: http://www.hmdb.ca/metabolites/HMDB53207
Set type: metabolite
Association: protein-metabolite associations by manual literature curation
Measurement: association by literature curation

Genes (34):
APOA1, APOA4, APOA5, APOB, APOC3, APOE, CD36, CEL, CES1, CETP, CPT1A, CPT1B, CPT2, DGAT1, DGAT2, LIPA, LIPC, LIPE, LIPF, LIPG, LPL, MGLL, MOGAT1, MOGAT2, MOGAT3,
MTTP, P4HB, PLB1, PNLIP, PNLIPRP1, PNLIPRP2, PNPLA3, PNPLA4, SLC27A1
